Kinase: TSSK3 (testis specific serine kinase 3)
Species: Homo sapiens
Database: KEA3, PhosphoNetworks.rawKSI library
Content: substrates found on protein microarrays (PhosphoNetworks)

Substrates (72):
MED28, FOXN3, SOX30, MTA1, DAZAP1, RPS6KA2, OTUD7B, ZNF606, CIAO1, CRY1, GPBP1L1, SMYD5, ZCCHC8, NOL7, ERF, FEV, SSBP3, RBM17, NFATC4, OLIG3, NUP133, HPCA, PRDM1, MAPK7, PHB2,
ZBED1, MYRF, PTBP1, RSBN1, CSNK1G2, PKNOX1, ZDHHC11, CCDC25, TOX, ORC1, RAD51, ASAP3, CSRP3, ZNF221, KHNYN, FGR, ZIC4, HSFX1, MLX, SOX10, SARS1, ATOH1, EXOSC7, CTTN, ETS2,
CNOT6, SFMBT1, VAMP4, PRKACA, NUCLEOLIN, NOC2L, ZSCAN20, ETS1, EIF4A3, CHEK2, WDR45B, PPP2R1B, HCLS1, ERCC6L, KLHL25, MXD1, MDFI, PHKG2, CXXC1, PRPF3, TAF6, PPP2R1A
